Organism: Homo sapiens
Source: Enrichr library Jensen TISSUES
Set type: genes or proteins expressed in a tissue or cell type
Resource: http://tissues.jensenlab.org/

Genes (23):
EDN1, ALB, MANEA, TYMP, ABCG2, WWOX, PGF, CD68, CA9, DNTT, SLC7A5, IL6, TGFB1, VASH1, MMP9, TIMP1, AQP1, ACE, MMP2, IL1B, KNG1, NOS3, AKT1

Gene set: Microvessel
